photoreceptor connecting cilium
Drosophila melanogaster, Gene Ontology annotations

The portion of the photoreceptor cell cilium linking the photoreceptor inner and outer segments. It's considered to be equivalent to the ciliary transition zone.

Identifier: GO:0032391
Parent terms: is a ciliary transition zone; part of photoreceptor cell cilium
Aspect: cellular component
Evidence codes: IDA direct assay

Genes annotated directly (1):
- crb (crumbs): located in, IDA (part of apical plasma membrane) PMID:32579558
